BEARD THICKNESS
Homo sapiens, Enrichr library GWAS Catalog 2025

Set type: genes mapped to variants associated with a trait
Resource: https://www.ebi.ac.uk/gwas

Genes (26):
EDAR, LNX1, LIMS1, PLPP4, CCDC138, RRAGC, FOXP2, SH3RF3, TARDBP, UBIAD1, MACF1, RHBDL2, SLC12A2, MYCBP, CASZ1, AKIRIN1, GJA9, NDUFS5, PREP, RANBP2, MTOR, ANGPTL7, MASP2, SRM, EXOSC10,
FBN2
